# Dendritic cell, Undefined, Mycosis fungoides

Organism: Homo sapiens
Source: CellMarker 2.0
Tissue: Undefined
Condition: Mycosis fungoides

Marker genes (1):
- MRC1 (mannose receptor C-type 1): experiment (PMID 33968070)

Cell Ontology: CL:0000451
Papers: Single-Cell RNA Sequencing Reveals Tissue Compartment-Specific Plasticity of Mycosis Fungoides Tumor Cells. Frontiers in immunology 2021 (PMID 33968070)
